# propionate-CoA ligase activity

Organism: Dictyostelium discoideum
Source: Gene Ontology annotations
Aspect: molecular function
Evidence codes: IBA biological aspect of ancestor

Catalysis of the reaction: ATP + propanoate + CoA = AMP + diphosphate + propanoyl-CoA.

Genes annotated directly: enables, IBA (24):
aslA-1, aslB, aslC-1, aslC-2, aslD-1, aslD-2, aslE, aslF, aslG-1, aslG-2, aslH, aslI-1, aslI-2, aslJ-1, aslJ-2, aslK-1, aslK-2, aslL-1, aslL-2, aslM, aslN, aslO-1, aslO-2, DDB_G0278083

Identifier: GO:0050218
Parent terms: is a short-chain fatty acid-CoA ligase activity
